# choline O-acetyltransferase activity

Organism: Bos taurus
Source: Gene Ontology annotations
Aspect: molecular function
Evidence codes: IEA electronic annotation

Catalysis of the reaction: acetyl-CoA + choline = acetylcholine + CoA.

Genes annotated directly (1):
- CHAT (choline O-acetyltransferase): enables, IEA

Identifier: GO:0004102
Parent terms: is a O-acetyltransferase activity
